Organism: Homo sapiens
Source: Human Phenotype Ontology gene annotations

Genes with this phenotype in their diseases (10):
- ERCC3 (ERCC excision repair 3, TFIIH core complex helicase subunit): Trichothiodystrophy (ORPHA:33364, occasional)
- ERCC2 (ERCC excision repair 2, TFIIH core complex helicase subunit): Trichothiodystrophy (ORPHA:33364, occasional)
- DBR1 (debranching RNA lariats 1): Trichothiodystrophy (ORPHA:33364, occasional)
- MPLKIP (M-phase specific PLK1 interacting protein): Trichothiodystrophy (ORPHA:33364, occasional)
- RNF113A (ring finger protein 113A): Trichothiodystrophy (ORPHA:33364, occasional)
- CARS1 (cysteinyl-tRNA synthetase 1): Trichothiodystrophy (ORPHA:33364, occasional)
- AARS1 (alanyl-tRNA synthetase 1): Trichothiodystrophy (ORPHA:33364, occasional)
- GTF2H5 (general transcription factor IIH subunit 5): Trichothiodystrophy (ORPHA:33364, occasional)
- GTF2E2 (general transcription factor IIE subunit 2): Trichothiodystrophy (ORPHA:33364, occasional)
- TARS1 (threonyl-tRNA synthetase 1): Trichothiodystrophy (ORPHA:33364, occasional)

Phenotype: Hypoplasia of mandible relative to maxilla
Abnormally small dimension of the mandible (lower jaw) relative to the maxilla (upper jaw).
Identifier: HP:0410219
Synonyms: Disorder of mandibular and maxillary dental arch relationship
Parent terms: is a Micrognathia
